Disease: familial adenomatous polyposis 3
Species: Rattus norvegicus
Database: Rat Genome Database disease ontology annotations
Description: A familial adenomatous polyposis that has material basis in homozygous or compound heterozygous mutation in the NTHL1 gene on chromosome 16p13.
Identifier: DOID:0080411
Synonyms: FAP3; NTHL1-DEFICIENCY TUMOR PREDISPOSITION SYNDROME; NTHL1-RELATED CONDITION; NTHL1-RELATED DISORDERS
Parent terms: is a familial adenomatous polyposis; is a autosomal recessive disease
Evidence codes: ISO sequence orthology

Genes annotated directly (1):
- Nthl1 (nth-like DNA glycosylase 1): ISO from OMIM; ISO from ClinVar PMID:12840008
